viable elongated multiseptate vegetative cell
Schizosaccharomyces pombe, PomBase single-locus phenotype annotations

A cell morphology phenotype in which a vegetative cell is viable, is elongated, and contain more than one septum.

Identifier: FYPO:0001496
Synonyms: elongated multiseptate viable vegetative cell; elongated viable multiseptate cell during vegetative growth
Parent terms: is a elongated multiseptate vegetative cell; is a viable elongated vegetative cell
Child terms with annotated genes: viable branched, elongated, multiseptate vegetative cell (7)

Genes whose perturbation gives this phenotype (17):
- cdc4 (myosin II light chain cdc4): cdc4-M1M2 (nucleotide_mutation, Not assayed or wild type, microscopy) PMID:19279143
- spt8 (SAGA complex subunit Spt8): spt8delta (deletion, microscopy) PMID:19473263; sep9-307 (partial_nucleotide_deletion, Not assayed or wild type, microscopy) PMID:19473263
- rga7 (Rho-type GTPase-activating protein Rga7): rga7+ (wild_type, Overexpression, microscopy) PMID:11737264
- cdr2 (serine/threonine protein kinase Cdr2): cdr2delta (deletion, microscopy) PMID:9843577
- ase1 (antiparallel microtubule cross-linking factor Ase1): ase1delta (deletion, microscopy) PMID:15647375
- pek1 (MAP kinase kinase Pek1): pek1delta (deletion, microscopy) PMID:10365961
- rho1 (Rho family GTPase Rho1): rho1-D121A (amino_acid_mutation, Overexpression, microscopy) PMID:9372443
- pkd2 (plasma membrane TRP-like calcium ion channel Pkd2): pkd2+ (wild_type, Knockdown, microscopy) PMID:31116668
- its8 (pig-N family GPI synthesis protein): its8-1 (amino_acid_mutation, Not assayed or wild type, microscopy) PMID:11297516
- spa2 (GTPase-activating protein): spa2delta (deletion, microscopy) PMID:25428987
- spn1 (septin Spn1): spn1delta (deletion, microscopy) PMID:15385632
- erg2 (C-8 sterol isomerase Erg2): erg2delta (deletion, microscopy) PMID:18310029
- sec3 (exocyst complex subunit Sec3): sec3delta (deletion, microscopy) PMID:22768263
- pos1 (protein Pos1): pos1delta (deletion, microscopy) PMID:25428987
- cnb1 (calcineurin regulatory subunit B): cnb1delta (deletion, cell growth assay) PMID:23956092
- spn4 (septin Spn4): spn4delta (deletion, microscopy) PMID:23697806; spn4delta (deletion, microscopy) PMID:15385632
- rga8 (putatiRho-type GTPase-activating protein Rga8): rga8+ (wild_type, Overexpression, microscopy) PMID:14506270

Further genes annotated to more specific terms (5):
imp2, sep1, pmk1, pck1, act1
